# NIPBL (NIPBL cohesin loading factor) (part 3 of 7)

Organism: Homo sapiens
Source: GTRD 20.06
Method: at least one ChIP-seq meta-cluster of the factor in the promoter, -1000 to +100 bp from the transcription start site

Bound genes, continued:
APOBEC3B, UGP2, HMGN5, CTSC, AP001178.1, GTF2F1, G3BP1P1, CREBL2, NSD1, TCHP, ENSG00000156273, CCDC120, BMPR1A, VPS4A, DNAH14, SAILR, HDAC3, ATP6V0D1, SUV39H1, ANXA2R, SAMD7, NLGN2, CFAP298, ENSG00000257135, RNY4P7,
AOX1, SPRYD4, RPL10, MPP2, MCU, EXOSC10, POM121L2, CADPS2, RASD1, ZNF569, ENSG00000266959, FEZ2, SLC27A4, ENSG00000259238, VN1R5, AC099681.2, NATD1, NUP93, AC087463.3, RPAP1, MAST2, TPD52, DERL1, AIFM1, TEP1,
ENSG00000253125, MSH3, ENSG00000281039, ZNF136, NAT9, FSTL3, C2CD4C, TAF4, DGKG, ITCH, MAP9, BX284668.6, MLXIPL, SNAI1, ENSG00000224220, RBM15-AS1, EFCAB6-DT, RPS25, OR2A2, NBR2, FOXA1, BRMS1L, GCAWKR, ENSG00000228757, MADD,
PFKM, SCAMP2, LOC124905716, PANX1, MIR9-1HG, ENSG00000236318, MTRF1, GINS4, GRAMD2B, ACYP2, RPL14P1, AC099508.1, ACAA2, AL355306.2, FRG1JP, LOC100420864, KLHDC8B, USP30, SLC9B2, BOLA1, ENSG00000271338, ENSG00000233117, FAM131B-AS2, AC007991.3, PSMD6,
RNU6-563P, ENOX1, ENSG00000283590, DUSP5, LINC02642, BBS12, ENSG00000236327, GARIN5A, PIK3CG, ANXA9, ABHD11, LOC105378482, MAN1A1, CLHC1, APBB1, AC127521.1, CFAP20, SUPT3H, ABR, ZDHHC23, ATXN7L3-AS1, IGHMBP2, ARHGEF19, NBPF19, CCP110,
CCT6B, ARPC4-TTLL3, PPP1R3F, ADPGK, RNU6-611P, ENTPD3-AS1, SAR1B, MIR885, ENSG00000256966, F2R, TPR, MRPS31, ANKRD13B, MT-TR, AC124784.1, NPEPPSP1, TUBGCP6, TJP1, HEG1, AC016257.1, IL12A-AS1, ENSG00000255760, KLF2, AL138831.1, NRARP,
AC097716.1, CIPC, TMEM268, MRPS9-AS1, AP001775.2, ZNF573, ATP5PD, TAF1D, IPMK, CROCCP3, YIPF7, AC006483.2, AC015802.4, HIRIP3, ENSG00000261471, RNU5F-1, ENSG00000283354, AC073912.2, FBXO36, MTX3, ENSG00000268804, BBS4, LINC01007, C1orf174, AC069213.1,
RB1CC1, EMC4, RAB39A, PLAA, H4C5, EMX1, C19orf38, AC005342.1, P2RX6, DNAJA4-DT, NRIP1, AKAP5, ENSG00000236153, INCENP, UBE3C, LOC124903670, FKTN, RCOR1, DORIP1, AC127029.2, ZBED4, PPP1R13B, AC093503.1, SHF, SENP5,
POU6F2, ENSG00000260443, BLOC1S3, DHX8, KLHL12, TUT7, ENSG00000270136, DCUN1D2, DPH3, NAV3, MALAT1, LOC389602, PMEPA1, IL18R1, NECTIN3, MIR3190, C8orf33, ZNF286A, SEC63, CNPPD1, UBOX5, RBAK, EDEM2, KAT7, LGALS2,
ECHDC1, SNORD114-28, NOL12, SLC35F5, NRL, AC127024.4, ARHGAP23, LRRC8D, SGPP1, RILP, ST8SIA6, TMEM120B, LOC124904441, ENSG00000144455, TBC1D25, GTF3C4, LOC101927702, SNORD110, PEDS1, AC084809.1, TMEM167A, MYCT1, IGLV7-43, TLR6, PIK3C3,
ENSG00000256646, PRR4, PTPRS, PPP4R4, MIR5708, MAP2K1, TRMT6, SDHAP3, SCNN1G, AC013394.1, ENSG00000279362, MIRLET7A1, PRPF18, SGCB, DDX3X, HSPBAP1, MGAT5, GIRGL, GTF2A1, ACTR2, ZNF155, CRPPA, ATL3, AC083801.2, ENSG00000272057,
AC073957.1, ABCA10, C1orf53, TMEM186, STYX, RNU6-841P, MRGPRX9P, ENSG00000233858, RNF103-CHMP3, CENPC, RPS8, H4C8, CHKB-DT, TEFM, PLA2G15, ADRM1, CHMP7, AC131212.1, MIR7845, SEPTIN1, INSR, AC135048.3, GAMT, IGLV5-48, RN7SL3,
ENSG00000224311, RIOK1, LOC124904890, GDE1, DDX60L, RASSF4, ELAVL1, SNORD18A, LY75, IKZF2, TMEM107, ZNF589, B3GNT3, MTREX, AC009403.2, ENSG00000251161, ITK, ENSG00000259130, SYT1, ENSG00000272162, TMEM74B, CLDN16, RN7SKP295, ZNF396, KCNK12,
MTF1, LOC124900638, ENSG00000245330, DYNC1LI2-DT, FBXO5, ZNF235, CSF2RB, RAB37, GCC1, TRIM4, ENSG00000256810, FANK1-AS1, SDCBP, IRF2BP1, EPHB2, CDCA7L, NUDT17, HSPB6, LOC105374971, PTGES2, ENSG00000264281, FOXC1, KRT7, RPL7AP16, UBE2A,
ZNF561-AS1, ENSG00000274322, RPS3AP18, SEC23A-AS1, INPPL1, LLGL2, UHRF1, DHRS11, LTK, GRIN2A, RAC2, AKAP1-DT, SRCAP, DYNLRB2, TMX2-CTNND1, TMT1A, ANLN, HTATIP2, LOC124903667, FSCN1, HSF1, EPCIP-AS1, TAX1BP3, ANGPTL6, AC084082.1,
VPS52, ENSG00000215127, DVL1, LTAP1, RBM38, LYPLAL1-DT, ZNF546, KIAA0753, SH2D3A, ZNF43, NEUROG2, TCEA2, ACSF2, LRRK2, NSD3, HNF1B, ENSG00000237945, ENSG00000249967, STUB1-DT, RNF139-DT, ENSG00000253460, PHRF1, ENSG00000250299, FOXO1, LOC729998,
BCKDHB, ENSG00000223605, CCND2-AS1, EIF2AP3, TLE3, AL450344.3, SMG7, RAB2A, ENSG00000272734, PUS3, ENSG00000261084, TPST1, TENM3, ENSG00000263370, MYO18A, MARF1, IFNA5, ABCA2, COPS5, RRAS2, LOC101928450, PURG, MIR4521, NXPE3, NIBAN2,
AF131215.7, SAMM50, SNRNP25, MCM7, TGFBR3L, LINC00616, UTP23, FCRL2, MALSU1, TAGLN2, QSOX2, PIM2, LINC02980, PCSK9, AC096536.2, VPS39, ENSG00000274732, RNA5SP155, RUNX3, ENSG00000272081, ARPC5, GALNT12, ADGRF5, RPL26L1, CEP20,
MEX3B, FGF1, TMEM42, PRR7, ARPP21, TRIM22, RB1, UBE2N, TMEM164, PLAAT3, RPS6KB1, ENSG00000240373, NEK10, MIA2, ENSG00000256407, EPPK1, RNU6-553P, EDEM1, PAICS, RPL37P14, AFG3L1P, LIMS1, SLC37A2, MAFA, TIAM1,
FLJ33534, AC013565.3, H2AZ1, RPL5, E2F1, ENSG00000283156, ZNF273, ENSG00000178636, SNX17, RBFA, TINF2, ITGB4, IFNG-AS1, AC069148.1, GK5, FAM107B, SLC75A1, AC004156.1, TUBG2, ARHGAP32, SPIN3, LRRC42, NANOS3, S1PR1, POLE,
AKR7A2, MGAT5B, RPL22, GPR158, PSMB7, AP1M1, AC008750.5, SDHD, MIR4276, MYOM2, NOP58, EVI5, CARM1, GALNT16, TMEM87B, WDR7, LTBR, AP003550.1, ICE1, BCL7B, DCLRE1B, ENSG00000251445, ENSG00000213172, SLC14A1, GON7,
SPTLC1, SLC8A2, SETBP1-DT, AC006058.3, DYNC1I2, FAM20C, CPB2-AS1, GGA1, F13A1, TNIP2, ADAM22, RPA3, NSL1, COG4, VEGFA, AC018410.2, ARSK, ENSG00000216621, ENSG00000278861, P2RY10, TMEM139, APLF, LINC01411, MFAP1, C12orf60,
RCAN2, RNVU1-26, FGF22, PSMC1P8, ENSG00000255121, ENSG00000250441, UFM1, ZMYM3, ZNF691, SNORD101, ZC3H4, ZNF41, CRELD2, HSPA2, FMO1, HOXC13, KBTBD11, ENSG00000203648, RNF186, SGF29, AC011498.1, HS6ST3, UBL7-DT, TRBV7-9, KIRREL3,
CNDP2, LIPH, MEAF6, PNLDC1, DHX40, CARHSP1, PSMA2P3, WASF2, ARHGEF4, KDM4C, TUT4, CRY1, ZHX1, TBC1D15, CTU1, VLDLR-AS1, FKBP14, C1orf35, TRGV9, PGP, MEI1, RAB5IF, KCTD14, RRBP1, ZCCHC17,
PSMB6, ENSG00000224647, AAAS, LOC124907725, LZTFL1, ENSG00000249367, PSCA, AC069185.1, AMPD2, TEX15, MASCRNA, MICOS10-DT, ENSG00000244513, IGHV3-38, AC087521.3, MIR4269, CRYZL1, FANCD2, RFNG, CSKMT, LSM6, BSG, ANKRD42-DT, IFI44L, SOCS2,
SNORD16, MAP7D1, IST1, CENPBD1P, FGFRL1, ENSG00000228350, PAX2, MITF, RN7SL688P, SLC24A1, LHX2, GTF2H4, ZNF432, HOXA4, GATA2, ALKBH6, NFIC, PPP1R16A, ENSG00000176700, EDA, IL11, GSPT1, ENSG00000182057, PLEKHM1P1, ZFP14,
KIAA0825, ENSG00000280138, UBE2L3, ARHGEF9, LYSET, ACP3, AP002770.1, ENSG00000232080, THUMPD1, MAGOH, BCL2L12, ENSG00000258569, DISC1, ENSG00000255159, ENSG00000225864, ST3GAL6, PRRT3-AS1, RMC1, DEFA6, KBTBD11-OT1, SNHG4, DENND2A, DUSP10, HSD17B14, ENSG00000248693,
RPS26P21, UBAC2, ENSG00000271332, OSTM1, RABGAP1, NFIX, EPIC1, CPEB4, ENSG00000236200, SCARNA13, ENSG00000254271, CSMD3, SAMSN1, ARHGAP5, UBR7, CCDC74B, PGK1, HOXC5, HS2ST1, LINC01572, RNASEH2B, RNU6-208P, BBS5, ENSG00000235237, SORD,
LINC02716, NFE2L3, AC005520.5, PSRC1, SPPL2A, VPS13A, RALA, ENSG00000227014, AC064801.1, COXFA4L2, CASC9, ENSG00000275448, IGF1R, AL139246.4, CENPH, ZFYVE21, FBXO6, COL4A6, AC044784.1, DMXL1, ITPKC, ENSG00000219565, RNF135, CHKB, TBC1D19,
C1orf122, MIR548H2, LINC02259, SMARCAL1, ZGPAT, LRP3, SLC37A3, PRR36, ENSG00000236519, ERICH6, AC005837.4, NEO1, PDZD7, PXT1, ENOSF1, PLXDC1, PRDX1, LOC100419741, EIF2D, AL354726.1, TBC1D9, CEP290, PAM, NUDT6, BTG3,
PCDHA5, RN7SL832P, POLR2K, RAB31, ENSG00000251537, RIBC2, TADA2A, ZNF420, PXMP2, ENSG00000224505, TBILA, AC091271.1, DCLK1, PRAMENP, BEST3, ENSG00000203761, CTDSP1, TBCCD1, TDP2, ENSG00000242136, SECISBP2, DSCAML1, ENSG00000228293, ATP7B, IL5,
ARHGAP42-AS1, SPTBN1, SPMIP4, SMAD4, LRPPRC, EIF2B2, ENSG00000279531, ATP6V0E1P1, VPS26B, ENSG00000216425, PELP1, MSC-AS1, TMEM200B, CDC73, ATP2B4, ENSG00000229899, ENSG00000259685, ENSG00000145075, KCP, CALR3, DUSP16, PTK2, DHRS12, MIR130AHG, SLC66A2,
APBB2, RTN4IP1, ZNF133, VAV3, LOC105375483, CEP89, USP28, RALY, EFHD1, WFDC21P, TMEM132A, FAAP24, AC136475.7, MRPL19, SF3A3, EPHB3, SLC25A25, AP5M1, FGD6, ENSG00000235819, ETV6, ATP8B1, SEZ6, RETREG2, MIR4487,
PRKCB, STEEP1, CTTNBP2, TNPO1, SNORD49A, PLEKHG2, ULK4, AC005920.1, KAZALD1, ENSG00000269139, TOMM34, LDHD, ENSG00000232162, ACTN4, DTYMK, ENSG00000267101, CAP1, FMO5, TES, MALT1, ATOH8, ENSG00000267170, RPS10P11, BBS7, AC074212.1,
GASK1A, BMS1, UCHL1-DT, AL583722.1, PCSK4, CACNA1G, RBMX, GOLGA7B, CRACD, ENSG00000259363, CFAP99, CCSAP, TXNRD1, NCAPG, ENSG00000273062, NAGLU, PLEKHA2, SPACA1, TFAP2C, NALT1, ST7-OT4, SNRPE, RPS6KA1, PAFAH1B2, LOXL1-AS1,
WAPL-DT, ZNF736, MRPS9, RALGDS, LINC00379, IFI35, PRDM1, AC004594.1, MIR5696, STK4, ORC3, LINC02724, ATP5MF-PTCD1, HSBP1L1, ENSG00000264845, SF3B5, SPIN4, POFUT1, ABCB10, ZNF410, TP53, HTT-AS, DUSP4, TGM5, AC091965.1,
SNX16, TMEM51-AS1, BIN2, AARS1, FAH, SNORA48, S100PBP, Y_RNA, CACNB3, PVT1, ADIPOR2, TGFB1, AC090186.1, HOXA9, FAM216A, ZFP90, FBXO21, MINK1, LOC124900352, OLFML3, AL135818.1, LINC00229, SLC34A1, GAPDH, MIR4529,
TRNT1, MIR4719, RIOX2, NFKBIA, PIN4, ZNF343, NR4A1AS, TSR3, CYTOR, CCR10, FAM114A2, ITPR1-DT, PIWIL2, MTFR1L, IL7R, PPAN, LINC01089, ARHGEF1, IFFO2, HDHD5-AS1, CAMP, ENSG00000279283, NFYA, ZNF491, KCNQ1,
NDUFB3, CALM2, ENSG00000250666, EEF2K, AL449266.1, SNX22, ENSG00000259288, LIMCH1, ENSG00000266969, SMARCAD1, GNAI3, ENSG00000116957, URI1, SNORD50B, C5, LOC100996437, SLC25A19, GTF3C3, GNAQ, BECN1, H2BC20P, COX10-DT, PCOLCE, TMEM53, MIA2-AS1,
ENSG00000232879, ENSG00000243300, AP1S3, TAF1A, NR6A1, ENSG00000232104, BBS7-DT, LTB, ENSG00000227925, EAF2, PFDN6, LINC00620, ERP44, AP3M2, TMEM221, OGA, NTAQ1, AL392046.1, SPTY2D1, ERMAP, SPATS2, SPAG8, SH2D6, S1PR4, LOC105371773,
BUD31, TXNDC15, MKRN2, ENSG00000212717, LOC124900886, CTSZ, PFN2, TMEM219, SYNRG, BTNL12P, ENSG00000225727, TRIM39, ENSG00000251670, MSL1, SAP30L, TLCD4, ENSG00000231113, GALK1, ENSG00000263917, AL121985.1, DLG2, MGMT, SUOX, MTERF2, SLC4A8,
SEC14L1, H2BC6, SDK2, CPOX, ATP6V1FP2, LINC00910, RAMACL, SEPTIN9-DT, ENSG00000240006, AC112495.1, MIR186, KLHDC3, TOP6BL, FYB1, MOV10, CHRNA1, LOC101928893, ENSG00000196085, STXBP3, ENSG00000254979, AL138762.1, PARVB, FNBP1L, ENSG00000260271, SPAG4,
RPL21P7, DYNC2I1, DIDO1, UBL5P1, TUBE1, DUS4L, RPL13AP19, IDH2, RNU5E-4P, LOC122526780, PDE5A, PLPPR2, ZNF23, RNU5A-8P, SLCO1B3-SLCO1B7, LURAP1L-AS1, ENSG00000272896, H1-10, CYB5R4, STEAP3, GALNT10, GSTZ1, BOD1L1, CILK1, SNHG33,
RAP2C-AS1, PPFIA1, ENSG00000279344, BCKDHA, H2AC15, ARFGAP3, ANKMY2, TDRKH, GPRIN1, SLC7A7, ENSG00000242759, HDGFL2, SUGP1, LRRC24, UACA, TOB1, PRKCZ, ENSG00000225920, ID1, ENSG00000258782, SLX9, ENSG00000238082, ENSG00000224043, TIGAR, KSR2,
SPRED2, ARIH1, FOS, ENSG00000270982, PRDX5, MAPK3, KIF21B, THOC7, FAM168A, UPRT, HSD11B1L, NPRL2, EIF4E, NEK2, CDH24, FNBP4, SUPT20H, CD247, COL17A1, ANKRD17, TUT1, ZBTB20, ENSG00000267265, CHD5, RNFT1-DT,
DENND3, ARL11, ACSL1, CPEB1, MASTL, LAMA3, CCDC88A, ATAD2B, BCAP31, GPNMB, EIF2B4, BMP2K, FGR, MRPL51, CTSH, PRSS27, SLC25A37, REXO5, RHBDF2, RDH5, CD79A, DCK, HMGB1P43, LEKR1, LIG1,
CSNK1D, HNRNPA3, DPM3, COG6, EGFLAM-AS5, SPATA1, YWHAH-AS1, WDR35, PDE6G, AP001062.2, AL157400.5, RANGAP1, NDUFV2-AS1, CORO1B, FAHD1, SPG11, ENSG00000273269, C9, MTPN, SPRYD7, PRDM15, AC010082.1, BATF3, PHLDB1, CDK3,
RPL11, GLI4, HNRNPA2B1, CDC123, LOC124901507, RNU6-412P, ENSG00000237193, CCDC90B, RMI2, ANKRD39, FANCI, ZNF302, ENSG00000232298, CGN, PPP3CC, RIGI, SATB1, AC011466.1, ENSG00000236643, ENSG00000280211, NUP62, ABHD18, SETD1A, AC018653.1, RPL3P8,
AC100778.2, BARHL1, TOE1, ZNF778, AC010997.5, RPP40, ENSG00000275646, CCNY, LOC730098, TMEM234, ESRRA, FRS3, EIF3I, USH1G, SNORD42B, GPN2, CD72, CREB5, ENSG00000262583, AC093512.1, ENSG00000261299, ZNF184, GASK1B, PSMD14, MECR,
AL109945.1, MYPOP, DAB2IP, TMEM231, RNA5SP283, WTAPP1, SAPCD2, ZNF778-DT, ENSG00000215790, POLR1HASP, LOC124904048, CEP164, MIR219A1, H4C16, EDC3, SMCHD1, SHMT1, PNPLA7, AC005332.1, PLSCR3, SKOR1-AS1, BRF2, TRMT10B, CASK, HCG18,
MCAT, EIF4B, RBM5, ENSG00000271335, ENSG00000270316, RPS4X, ZNF207, LIPA, B3GNT5, AC112220.2, COX15, TNNI3K, CEP72, AGBL3, AL355001.2, LINC01589, PDHB, EDN1, PDCD2, LOC124902923, MED16, PALM, SYT3, SLC25A44, TRHDE,
ZNF718, TMA7, NSDHL, NDUFAF6, USPL1, EXD3, TSC22D1, CBLL1, NCDN, SETDB2, RNU6-1115P, MATCAP2, ZNF416, ZCWPW2, RNA5SP456, ZNF687-AS1, OSBPL3, NLRC5, MRPL58, CMC4, ADH5, ENSG00000256594, NXNL2, BRAP, DHPS,
AC010319.5, ADRB1, RSPH3, FCRL1, TUBB4BP2, LTN1, TRAM2-AS1, BLOC1S2, PPP1R3E, CENPW, ZNF516-DT, FAM32A, ENSG00000228274, FAM111A-DT, AC005540.1, CIDECP1, RHOB, NAA15, ENSG00000230124, KLHL6, UBALD1, ENSG00000272269, EMC3, LOC124900179, ENSG00000281760,
ENTPD1, PRKCH-AS1, DENND6B, SLC25A36, HINFP, LOC645967, UBE3A, AACS, BRMS1, PRIM1, ASCC3, MTHFR, CROCC, CENPA, SNORD58A, AL138831.2, TESPA1, DUSP22, COX7A2, CRELD1, ERCC6, ENSG00000275801, MYL4, CPNE5, JAK3,
ELOVL6, ACTA2, RCCD1, MGAT2, ENSG00000256950, POLR2F-AS1, ITPRIPL1, DDX19B, SAXO1, AC083843.2, RNU6-519P, LOC105370024, ELOA, TMC5, ACTR8, TOR1AIP1, AL049796.1, GANC, AC015849.2, TBC1D1, ENSG00000124593, ENSG00000250159, WTIP, TNFAIP1, AL121845.4,
GGCT, GOLM1, AC012615.5, SLC16A13, ASAP3, DDX55, SRBD1, UTP6, CGRRF1, CLIP4, KRTAP5-5, CLDN1, GS1-278J22.2, SLC30A6-DT, B3GNT7, SLC27A6, MIR587, ENSG00000262481, PAF1, RPL37A-DT, SURF2, AC114730.1, STUM, ALDH1A3-AS1, RPUSD4,
ZNF283, FLACC1, WIPI1, AL161937.1, SLC60A2, BIRC6, SNORA17B, PDIA4, NFE2L1-DT, AQR, GSTO1, MLF2, FHDC1, TRAV26-1, B4GALT6, ENSG00000273340, KLF11, CCDC69, LOC100132078, CPT2, SGK3, ANKRD34A, GPR65, ENSG00000270400, GGNBP2,
C6orf52, CEP43, LINC02453, SCYL1, SLC2A5, NIBAN1, TSPAN32, TNFRSF13C, KDM1A, MIR135B, ENSG00000227195, INO80, SLC30A3, CD27, FNBP1, CCNB2, AC007285.2, ENSG00000255663, CARD10, PPP2R2A, TTC27, AL353732.1, ENSG00000279748, PTPMT1, SPNS1,
ZNF823, EIF2S1, AC010201.1, PLSCR1, EIF1AD, E2F7, CLGN, STARD3NL, UQCR10, SMS, PAXBP1-AS1, HSD11B1, ENSG00000283580, ARHGEF3, TAOK2, COMMD9, ENSG00000214559, ENSG00000271680, ENSG00000267658, EIF1AX, MYL6, AC010486.3, AL121890.3, TRABD-AS1, AC068724.1,
CDK20, ENSG00000233529, FMC1-LUC7L2, GPAA1, AP4E1, ANKHD1-EIF4EBP3, SYNE2, SEC11A, NAE1, IFT122, CCDC87, AC138123.1, TTC32, UNK, CORO7, SACM1L, CC2D2B, COQ5, ENSG00000280053, NDUFAF8, ENSG00000260537, EXOC3L4, CD320, ANKRD19P, ENSG00000276100,
ENSG00000243280, TONSL, HS3ST3B1, LDAF1, PLEKHA8P1, SLC12A9, SORBS2, RNU6-1037P, HJURP, STIP1, PROSER3, LNP1, ENSG00000178734, HERC2P2, C6orf89, ENSG00000238132, RPL23AP7, GPR68, CUTA, MBNL2, ENY2, Z93930.2, HEATR6, LZTS2, TEX14,
NUDT5, MTA2, CDC16, SACK1H, RABL2A, ENSG00000215483, MIR3621, DDX28, NUBP1, CA13, PSMD7-DT, ENDOV, FAM117A, OSBPL8, CHCHD2, IMMT, PKP3, ZNRD2, ANKRD40, EBLN2, EFCAB6, CALM3, HPS3, ZNF19, FALEC,
NTAN1, NCKAP1L, ZNF195, ENSG00000260565, TENT2, RASSF8-AS1, RBFOX2, SF3B6, SDAD1P1, LMAN2, DGAT1, ARHGAP15, RAB11B, KLHDC1, SH3BP5, CYFIP2, UNC5A, AC027682.6, LY6K, SCRN3, RNU6-943P, KLHL35, DNAJA1, ENSG00000283251, TIMM10B,
SLC25A5-AS1, MAP3K4, YIPF2, TTC39B, LINC01531, RSF1, ZNF37BP, DDB1, NPHP3-AS1, EVA1A-AS, PEX7, TMEM140, HLA-B, SEMA5B, WEE2-AS1, SLC29A2, JRKL, OSGIN2, SCO2, LOC100421622, AMBRA1, ARF5, HLF, LINC02863, LOC105371240,
RNU4-1, TXN, C15orf62, DCLK2, SOX6, MRPL11, ZFX-AS1, SLC27A1, EDRF1-DT, NLRP10, BICD1, AP5B1, NFKB2, HNRNPA1P29, SLC22A11, RAI14, LBX2, PSMF1, CNIH3, CDK5R2, PAWRP1, FERMT2, ENSG00000226193, IDH3G, ENSG00000223813,
AC009086.2, ZRSR2, H3C12, BCAN-AS2, GLMP, FAM86KP, MIR7111, PIGO-AS1, TPD52L1, ENSG00000266036, ENSG00000252569, RFC5, HORMAD2, MTCP1, ATP6V1C1, SEC31A, MIF4GD, PRDM10-DT, HOXA1, TMEM132B, TRERF1, SHFL, PRUNE2, ENSG00000230284, LRP5,
ZNF85, ENSG00000254854, ENSG00000223473, BLTP3A, ENSG00000265946, SEM1, ZSWIM3, SMAP2, GRIN2B, TRAJ32, SPAG1, KPNB1, ENSG00000274874, ESR2, IKZF4, ENSG00000279229, CUL2, SLC10A7, ZNF518A, DANCR, AC106739.1, AC096558.2, H3C4, C17orf75, SLC25A16,
NINJ2-AS1, CPSF7, ADI1, PMS2CL, DLGAP5, MTND4P15, NCAM1-AS2, SEC13, MOSMO, ABHD14B, SCMH1-DT, ATOH1, TRABD2B, LINC01600, MT1X, NOL3, BMP6, BLOC1S6, GNLY, SLC38A1, AC109460.4, RNU4-18P, AL137009.1, AL355297.2, DUS3L,
SKIL, PSMC4, MIPEPP3, UBFD1, ZC3H6, NDUFB2, TPBGL, CNOT7, ELK4, IRF6, SETD5, VPS13D, CSRNP3, CPNE1, FCAMR, FOXN2, SEC24B-AS1, BLTP3B, SIRT5, HMCES, ENSG00000229559, ENSG00000242387, TMEM256P2, C9orf43, TYW1B,
ENTPD7, RELL1, LINC01944, ENSG00000272273, ZNF76, AFF4, ENSG00000279880, BAIAP2-DT, FGD5-AS1, LSP1, N4BP2L2, NEDD8-MDP1, ARL13B, ENSG00000259232, ATF7, LRCH3, PPIF, MAOB, LINC01686, SEC61A2, ENSG00000225138, RPS20P29, RTL8A, PCSK7, PEX11A,
ENSG00000267121, ENSG00000282682, ZC3H7A, IQGAP1, IGKV2D-30, STIM1, RAD9A, SLC9B1, TBX21, SFXN3, ZNF649-AS1, ENSG00000260285, ENSG00000242687, ZSCAN31, ULK3, MED1, SLC10A3, PDRG1, GPC4, GANAB, AC008897.2, LOC100130612, AGPAT3, SPEN, SNORD15A,
RBM14-RBM4, MAP1S, AC004917.1, UBE2T, ENSG00000251569, NIFK-AS1, ACIN1, PDIA3, COQ10B, NUP58, ARMC1, TMEM63C, ENSG00000235159, SNAP25, CCDC7, RIF1, AP1B1, USP7, POLK, LTA, CUL7, HDIP1, FCSK, INTS8, USP31,
SNHG17, FSCN2, MPP7, PDE11A, HIF1A, PIGC, NACA, DCAF4, HRAS, LINC01508, BBS9, EVI2A, NDUFC1, EFHB, NXT1, SLC25A6, TRIB3, MTOR, ARL5A, RPS10P4, GSTO2, ENSG00000273217, ZYG11A, SH2D3C, BICRAL,
EFNA3, TMEM94, PTPN12, PPP5D1P, AL512598.1, LINC01460, ENSG00000261437, IQCB1, ENSG00000237276, ENSG00000256632, ECD, AC245100.6, C6orf47, ENSG00000272476, AGR2, KRTAP5-AS1, PPP1R8, PALD1, TTLL7, FLG-AS1, BCL6, RGS4, LIN9, KDM3A, ANP32A,
PAK2, STS, HS6ST1, DSN1, ZBTB44-DT, PCDH12, AL049748.1, NECAP1, RNA5SP114, SENP7, KRT8, MTLN, LOC124902108, PPP1R16B, ZBTB44, FHOD1, LINC01342, AC006974.2, AC018926.2, BCL9L, ENSG00000250692, SRXN1, AC092143.2, SMC1A, UBE2E3,
UTP11, RNU6-92P, SNX14, ENSG00000271119, NR1D1, AMDHD1, ACAD11, ELAPOR1, MANBAL, RPL34, DDX51, KDM1B, RPL37AP9, ENSG00000265008, BUD13, RNA5SP467, GLRX2, JSRP1, LNCATV, ENSG00000237273, NUDT8, CAPN2, HMGN4, TACO1, IMMP1L,
ADRA1A, DYNLT3, LOC101927993, WDR5B, WWP2, LOXL3, TXNDC11, HP1BP3, RFX2, DMAC2L, ENSG00000216307, GLI2, IGHD3-10, POMGNT2, RNF32-DT, HNRNPH1, MCAM, EYA3, DNAJC11, AC091179.1, TIMM10, DNAJC4, SLC25A4, LNC-LBCS, LINC00240,
JDP2, UEVLD, RNU6-739P, JCHAIN, NBDY, B3GALNT1, ENTREP3, PIGBOS1, LINC01697, OPTN, ZNF18, ACVR1C, LINC02693, NFRKB, HAVCR1P2, AFMID, ENSG00000249540, FXR2, EIF3H, PPP1CA, ATP5MK, HRH3, ENSG00000224727, RAP2C, BIRC3,
LINC02901, GOLT1A, PIPOX, PDCD10, EXT2, GNB1L, GORASP2, MON2, RN7SL521P, FDPS, DGAT2, ZNF860, ENSG00000230866, ABHD14A-ACY1, EEF1A1P28, AC078846.1, ENSG00000257327, DBNDD2, CHCHD10, GLRX3, FAM21EP, CLDND1-AS1, OR2W1-AS1, COMMD6, AC121338.2,
CDS2, RN7SL251P, RNF44, HYI, PIF1, SLC71A2, LINC00506, CORO1C, ENSG00000265818, INTS5, TBX10, BASP1, CCDC9B, TOB1-AS1, ENSG00000272916, SUPV3L1, ZCCHC3, CSNK1G3, MRPL36, TRIM68, TM9SF2, CCDC28B, KCNJ5-AS1, SUN1, PLEKHH2,
ZNF264, DHX32, CR559946.2, MPC1, ENSG00000248475, IRF2BPL, CMTM6, EFCAB14, MARCHF2, ATP5MC3, UFL1, HIGD2A, MRPL21, MEMO1, NRP1, PCDHGC3, NKPD1, SLC25A29, DCXR, SYNPO, BCL11B, GRHL2, HOXD8, ENSG00000258446, VEGFB,
ZNF566-AS1, ENSG00000261002, ENSG00000223745, AC099524.1, GNG10, RAB11FIP2, ENSG00000229970, SLC9A1, SERTAD1, RIMS1, TMEM147-AS1, PCSK6, KPNA7, ASPSCR1, PHLPP1, PCBD2, RAB3GAP2, LENG8, STAG1, LRRIQ4, ENSG00000253669, ENSG00000203497, TRAV9-1, MIR22HG, RNU6-1224P,
SLC35G2, LTBP4, CUL3, UBE2K, SLC7A6OS, ESPL1, TMEM160, GSK3A, PDZD11, ENSG00000275294, AF129408.1, MIR4466, DNMT1, FXN, HDAC7, ARF3, BAG4, LAMP2, EML3, PALLD, POLR3D, CD99, SNORA62, DDAH2, ENSG00000249755,
NEURL2, STRN, ENSG00000249673, RPL7AP5, LINC02052, UBXN7, ITPKB-IT1, RPS17, TENT4B, FRY, C8orf76, MIR4655, ENSG00000263252, AC048341.2, ST3GAL5, KMT5C, STRIP1, ARHGAP42, POFUT4, ENSG00000283142, MYO1C, LINC01781, MRFAP1, CSTF3-DT, PACC1,
TRPM2, ENSG00000226441, CDYL-AS1, LINC02899, AL136115.2, L2HGDH, NPEPPS, M1AP, FLJ38576, MIR3936HG, HIVEP3, PM20D1, AP1AR, BMP7, LINC02139, TMEM248, GSAP, ENSG00000229715, RNU6-535P, PIP4K2B, AC090772.2, SEL1L, BICDL2, ENSG00000278982, ACSM3,
ETAA1, NR1H3, PGAP4, ACOX1, GABPA, CNTNAP2, OVOS2P, AC105935.1, TSPAN9, CRHR1, ENSG00000267261, BRD8, CIMAP3, CCL15, SCAT1, HSPD1, PDE4A, MIR7155, ENSG00000257129, AEN, DNPEP, COL6A1, ADAM21, ATXN2L, EIF2AK4,
PRKACA, ZDHHC3, ENSG00000260282, JARID2-AS1, RN7SKP175, MCM3AP-AS1, DEPDC5, RAB3IP-DT, TMEM131L, CCDC106, INTS6-AS1, STING1, NEK6, SMTNL1, ENSG00000250762, YAF2, TIMM50, RXRB, KCNH6, AL359710.1, LOC124900533, ARL6IP6, PPP4R3A, PSMC2, RAD50,
CEP170, RPS7, PNPLA2, NRG4, TRIP13, ENSG00000229228, CYBA, TSR2, ENSG00000283224, AC026691.1, MRPS33, CASZ1, LRP1, ENSG00000258999, NEDD8, ZNF782, ENSG00000244560, AC007823.1, ENSG00000265798, SERPINE1, C3orf86P, ORAI1, C16orf95, MPEG1, RPL34-DT,
AC112907.3, AD000671.3, CDKN2A, THAP10, ZNF91, NAMPT, PRELID3A, SPOP, PLXNA3, ENSG00000271129, UBE2V1, SLC41A1, SOX9-AS1, IPPK, MKI67, AL160313.1, IGLV3-27, ENSG00000258101, MAP7-AS1, PDE2A, MIR5195, SP8, NR2F1-AS1, YIPF5, RNA5SP233,
SNRPG, CR2, POLR2J3-UPK3BL2, RAB5C, AP001412.1, MISP3, SLC67A2, RNU6-264P, MIR4437, ENSG00000254333, ZNF439, DNAJC8, CPT1B, OVCA2, NUP88, PSME3IP1, ARFGAP2, PIP4P1, GMFB, STUB1, TFCP2, MCM3, SUCLA2-AS1, ZNF451, AC004052.1,
CSRP1-AS1, EIF5A, ENSG00000237126, KIZ, CCAR2, MELTF-AS1, TMEM218, GTF2H5, ENSG00000255292, CTBP1-DT, BFSP2, LMO2, ENSG00000268173, HOXA-AS3, RBM33, Z93241.1, ZNF319, GLIPR1, PCTP, AL035045.1, EFEMP2, SLC16A3, P4HA3, TIPE1, IER2,
NFYC, CCNI, PLEKHM1, MID1, PGLS-DT, ENSG00000268510, RPL18, RNU2-40P, HBG2, MCM8-AS1, IDH3B, TSPAN10, AC084357.2, CCNB1IP1, ABCA5, E2F3, ENSG00000267779, SNHG3, YEATS4, SQSTM1, EIF4G2, ENSG00000278013, VSIG10, PRKN, USP22,
SERTAD3-AS1, AL355490.2, ATP5MJ, GAS2L1, KCTD18, ZNRF2, ENSG00000235366, LINC01909, ZNF747, AC064807.3, DPH2, ENSG00000248585, EPN1, OR4H12P, ENSG00000283563, EIF5A2, ARHGEF37, CFAP91, UQCRFS1-DT, RAB3IP, CTH, AC009495.3, METTL14, AGFG2, PDIA6,
TMCO1, LRP6, AC118754.2, CDC14A, ENSG00000227121, ATP6V0A1, RPL10A, ZNF516-AS1, LRRC59, AC004253.2, H2BC15, TNFSF4, CDKN1A, ZSCAN2, UBE2B, ENSG00000269303, TTC12-DT, GPR55, ENSG00000279799, VEZT, ENSG00000277913, ENSG00000282327, CRACR2A, ALKBH2, ESCO2,
TRAV22, SMIM19, PACSIN1, DCAF4L2, AL358933.1, SHBG, DCTN3, CALM1, POMT2, RAB2B, SHLD3, REXO1, FOXJ2, SUPT16H, RAB3D, H2AJ, TMEM165, NKIRAS1, CAV2, ENSG00000249141, ARL6, MIR3680-2, ENSG00000228015, RNY1, C3orf18,
GRAMD2A, GPAT4, COMMD3, NPM1, ENSG00000233691, MSRA, MIR132, TM2D1, RNF130, JPX, SLC43A2, KAT5, GEN1, LRP5L, AC104506.1, TIGD2, MIR3178, AC093904.1, PDCD7, YBEY, FBXL12, LINC02174, ENSG00000166848, TOX-DT, DRAM1,
CLIP2, WAPL, LOC124901165, LRFN2, SNRPB2, DEMA1, MSH2, YPEL5, MROH8, ENSG00000229989, LINC00869, PPP1R7, ENSG00000259784, PPP1R3D, ENSG00000258325, KIAA1958, RALGPS2, DRC7, SLC44A1, YIPF1, NACC1, ENSG00000231856, KBTBD6-DT, MAPKBP1, LINC01962,
KLHL11, PRSS23, COL4A5, MPP3, LTB4R2, LRRC20, LNPEP, CLN3, NKAP, ICOS, AC005614.1, WDPCP, ZDHHC5, MIRLET7IHG, ENSG00000267986, B3GNT6, DGCR10, PSD2-AS1, AL031848.1, TRUB1, ST7-AS1, RPL14, BNIP2, IPO11, GFY,
LOC124900265, MIR548AW, ENSG00000274551, GALK2, CFAP161, AL161785.3, PRPSAP1, ST20-MTHFS, FLNC-AS1, GPR161, AC009831.1, PSMB5, CAPG, CD81, LINC02263, KRT18P57, OPN5, PCCB, BRCA2, PRLR, PAM16, BBS10, COPZ1, IGLV3-32, OSGEPL1-AS1,
LRRC57, VRK1, IGLV1-36, POLM, AC134682.1, BEX2, HLA-C, PHETA1, RFC4, ENSG00000283138, RAD51AP2, USP37, GSDMA, PPP4C, AL157813.1, LOC100652758, ATG10, ENSG00000273654, RGP1, URGCP, MAP3K4-AS1, WHAMM, CBFA2T2, ENSG00000283208, TNS4,
ENSG00000273049, GPATCH2, AL445190.1, CPEB2, ENSG00000269145, MSTO1, ZNF140, ALG8, TARS3, SEC24B, AC084398.2, C9orf72, MILIP, ESPN, ENSG00000233299, ZFAND3, ACVR2B-AS1, MORC3, SORBS3, NFATC3, AC012213.4, MGST1, LRFN4, PI4K2B, SYN2,
ACO2, TIMP2, ENSG00000229498, ABCE1, TOMM7, KCMF1, TRAJ35, POFUT3, TESK1, NKILA, SCYL2, LOC124903956, AC100835.1, SIRT1, TMEM198B, ATF7-NPFF, FERMT1, C22orf23, GTPBP1, PTPA, TMX3, TMEM208, KLHDC2, EHD2, COPS7B,
WDR19, DNAJC6, ATP6V0B, ENSG00000267764, LEPROTL1, SRSF1, POLR2E, MED29, AC008543.5, PAQR3, ENSG00000279114, AC008686.1, METAP1D, CHSY1, PTPN18, FUOM, TMEM51, SLC25A35, ARPC4, NADK, TUBA1C, GAK, CCDC117, ENSG00000233730, BTD
